Set: UMUC6
Species: Homo sapiens
Database: Harmonizome dataset DepMap CRISPR Gene Dependency
Description: Bladder Urothelial Carcinoma cell line (Cancer Dependency Map)
Link: https://depmap.org/portal/cell_line/ACH-001414
Set type: cell line
Association: gene-cell line associations by sensitivity of cell line to gene knockdown
Measurement: relative cell proliferation

Genes (487):
RIT2, EIF2D, JAG1, GSK3A, FIZ1, RARG, PSPH, MEX3C, TSC22D3, CEMIP2, ETS2, TGFBR2, PIF1, SLC39A14, NOVA1, HS3ST6, CEBPG, PHGDH, PRKX, LIG4, UBXN7, NF1, HMGXB3, SMAD3, NYAP2,
DPEP2, KDM6B, FBXL18, RXRA, SLC25A52, ITGB6, SUN3, RALA, PRKCSH, PSAT1, GORASP1, ZNF19, NPC1, ZNF133, RRP1B, HDGF, SOX4, COMMD4, COMMD2, VAMP1, TRIM21, CYS1, FRG2B, INPP5K, RPS27L,
LY86, STAG1, TGFBR1, FBXW7, TCEA1, ITGA3, FOXC2, CYSRT1, ZCCHC2, GPR26, TNRC18, SLC4A1, RBM6, IQCE, PIGT, GATA3, NPHS2, SLC45A3, SELENOI, H2AC1, MCTS1, CEP120, PUM3, SET, FEM1A,
VTA1, DNAJC21, KIF15, MDK, TCEAL4, TMEM74B, EPN2, TRA2A, SNAI2, CYP11B1, FERMT1, SLC25A37, MKI67, DDX31, RP9, ZDHHC19, BPNT1, CEP44, PIGO, ARMH3, SCAMP2, SPEG, PLEKHG1, DIS3L, BMP6,
RBPJL, PSRC1, EIF2AK4, CCND2, CTXN3, CD109, TBC1D31, LPA, CCDC22, DEPDC5, SESN2, TP63, MDC1, IFNA17, SMAD4, DNTTIP1, COMMD3, TMEM229A, HOXA2, SELENOP, PSME1, IPO5, FOXF1, HADHA, SEBOX,
SPRYD3, NHEJ1, SEPHS1, FAF1, ERVFRD-1, BICD2, JAGN1, SLA2, OVOL2, FGD1, CACNA1F, SLC18A3, DGKZ, RCCD1, ALOX12, TNFRSF25, DPH5, BRWD1, MYL6, TCERG1L, TNS4, FAM117A, ACTBL2, CCDC93, ALLC,
CENPO, H3C3, RBIS, NPRL2, TRAP1, NDN, CEP41, DBNL, MLANA, EDRF1, KRABD1, SEMA3F, GTSE1, APH1A, MARCKSL1, CLDN5, RARA, TMCC1, OR5A1, PKDREJ, PAGR1, CIP2A, SLAIN2, DISP2, ACTRT2,
ANKRD17, UBE4A, ACTA1, BIRC2, RAD50, PRR30, PDE6G, NSUN5, SLC45A1, GGTLC1, PIGL, OLA1, VAC14, CCL13, HES6, SNURF, ANP32B, USP42, TNS3, SLC38A9, CCM2L, ZNF638, MTCH1, RIOX2, TNNT2,
FITM2, FTL, FANCD2, DDIT4, ZKSCAN1, DPPA4, C12orf43, ATP2B1, ATG9A, ZNF862, IL12RB2, TMEM54, SEZ6, MDM4, IL36R, EGLN2, PCDHB12, PINX1, PYGO2, CSNK1D, FBXO11, APEX2, CRABP2, CDRT15L2, VPS39,
ANKRD52, DGCR6L, PHKG1, ZNF383, CHMP1B, GOSR1, MSL2, CYB5R4, ITGB1, SMCO4, MCAM, MED25, DAPK3, RAD23B, SLC2A3, KRT76, ASB3, RNASEH2A, MZT2B, SWSAP1, RRP8, SLC16A12, TXNDC15, CENPU, EXO1,
TSR3, SUSD4, ASCL3, SYT6, MORF4L2, BOD1L1, SGCE, DSTN, OR2B2, CDH5, DET1, ETAA1, STRA8, RAB35, BCL2L11, EIF4H, ZW10, OTUD7A, SREK1IP1, TSC2, XRCC4, RNASEH2C, CHCHD6, CYP4F2, SGO2,
ZNF460, TENT4B, PGM5, H1-3, CEACAM8, GNL1, RSU1, PRMT7, SOCS4, EEA1, STK40, TMEM98, TMC1, PPM1D, CLDN9, ZNG1A, AIMP1, ATRX, SPHK2, PPM1G, SKIC2, HLA-C, RBM26, ZNF264, SPATA21,
KCNQ4, QRICH1, ZNF699, CYB5R5, PIGC, OR10T2, ZWILCH, PRAMEF11, HDGFL2, TRIM28, SGSM3, CMTR2, H3C11, OGFOD1, SLCO2B1, SLC25A28, FNDC10, DEFB112, DCPS, CENPP, SPCS1, TICAM1, WRN, SOX9, ENAH,
PYM1, NTF4, KPTN, MAP1LC3B, CLIC6, KIF2C, CLDN23, PHF20L1, TRARG1, HSPA14, MOGS, DSCC1, TEAD1, USP1, POLE4, STEEP1, FAM110B, SAMD9, CD2BP2, BPIFA2, GABRB3, CEP250, PPP2R2A, ZFAT, DCUN1D4,
RFFL, SEMA5B, ATP10A, TLCD3B, C11orf16, SLC39A1, RAB18, FOXO3B, C3orf38, TMC4, UNC45A, OCIAD2, EPO, PTF1A, TAS1R1, PARP1, KLHDC8A, OR8I2, ENTPD5, CDYL2, CFAP141, SREBF1, GPAA1, PINK1, BTBD3,
FGD5, MTHFSD, OXSM, SOWAHB, DDIT3, PGLS, CCDC43, CPQ, GCNT4, COMMD8, CCNT1, IL21R, KRABD2, IPO4, ZNF668, POU2F1, TSC1, PARN, SHBG, FBXL5, ZNF169, MPDZ, TJP2, IL17C, ZBTB7B,
POLE3, RIPK1, RNF40, CD1E, ADRM1, FXYD2, PFKM, CYB5B, AP4M1, ACTN1, GOLM2, TRAF2, ZNF3, CEPT1, KMT2B, YIF1B, ZNF490, ZNF679, WASHC3, TEDC1, RAMP2, KCNH4, SLC22A15, DDA1, PTPN18,
TSPOAP1, SULT1A1, TNFRSF8, GALP, GPR45, RNF111, USP19, CHTF18, CFAP157, HCN2, CBLB, BTC, RSAD2, EN1, MAP3K12, ERCC6L2, CRCT1, CEP78, CMTM8, FAM185A, PRAP1, JHY, PACS2, BLM, CXCL1,
WDR89, DPH2, DMRTC2, AQP6, ATP5MC2, EIF4ENIF1, PSME2, ARMC5, ITGAD, TBL1XR1, HAT1, TUBD1, YWHAQ, C1QL4, VPS13B, CIRSR, C5orf34, TIPARP, CD151, ATP1B3, ILK, DPH1, COMMD7, KREMEN1, DUSP16,
SLC41A1, KMT2C, FRRS1L, PKNOX1, TRAPPC6B, NAF1, TRIB1, ANP32A, VSIG10, FLYWCH2, RAB22A, SUPT3H
